Gene set: Crohn Disease
Species: Homo sapiens
Database: Harmonizome dataset dbGAP Gene-Trait Associations
Description: An intestinal disease that involves inflammation located_in intestine. (Human Disease Ontology, DOID_8778)
Set type: trait
Association: gene-trait associations curated from genetic association studies
Measurement: genetic association by data aggregation from genome-wide association and other genetic association studies

Genes (20):
IL23R NOD2 ATG16L1 CARINH NKX2-3 LACC1 CEP43 MST1 STAT3 TNFSF15 CDKAL1 ITLN1 PUS10 ZNF365 PTPN22 FUT2 SBSPON BSN PSMB10 NELL1
